Relations of Homo sapiens LRRC73 in curated interaction databases, through Pathway Commons

LRRC73 interacts with ANLN (BioGRID) [PMID 31586073]; BRAF (BioGRID) [PMID 33961781]; CHMP4B (BioGRID) [PMID 31586073]; CRTC3 (BioGRID) [PMID 33961781]; CTDSP1 (IntAct/BioGRID) [PMID 21653829]; CUEDC1 (BioGRID) [PMID 33961781]; DAZAP1 (BioGRID) [PMID 33961781]; ENPP7 (IntAct/BioGRID) [PMID 32296183]; GADD45GIP1 (IntAct/BioGRID) [PMID 32296183]; KIAA1549 (BioGRID) [PMID 33961781]; KLHL24 (BioGRID) [PMID 33961781]; LNX1 (IntAct/BioGRID) [PMID 32296183]; MALT1 (BioGRID) [PMID 33961781]; NPLOC4 (BioGRID) [PMID 33961781]; NTAQ1 (IntAct/BioGRID) [PMID 32296183]; OR10A4 (BioGRID) [PMID 33961781]; PICK1 (IntAct/BioGRID) [PMID 32296183]; RPP25 (IntAct/BioGRID) [PMID 32296183]; RPS27A (BioGRID) [PMID 33961781]; SHANK3 (IntAct/BioGRID) [PMID 21653829]; SLC27A2 (BioGRID) [PMID 33961781]; SPRYD7 (BioGRID) [PMID 33961781]; TAX1BP1 (BioGRID) [PMID 33961781]; TBC1D5 (BioGRID) [PMID 33961781]; THAP12 (BioGRID) [PMID 33961781].
LRRC73 interacts with TMEM126A (BioGRID) [PMID 33961781]; TMEM276 (BioGRID) [PMID 33961781]; TSHZ3 (IntAct/BioGRID) [PMID 32296183]; UBE4B (BioGRID) [PMID 33961781]; UBL7 (BioGRID) [PMID 33961781]; VPS26A (BioGRID) [PMID 33961781]; VPS26B (BioGRID) [PMID 33961781]; VPS35 (BioGRID) [PMID 33961781]; ZFTRAF1 (BioGRID) [PMID 33961781]; ZNF574 (IntAct/BioGRID) [PMID 32296183, 33961781].